Gene set: gckr
Organism: Homo sapiens
Source: Harmonizome dataset GeneRIF Biological Term Annotations
Set type: biological term
Association: gene-biological term associations from literature-supported statements describing functions of genes
Measurement: association by literature curation
glucokinase (hexokinase 4) regulator. This gene encodes a protein belonging to the GCKR subfamily of the SIS (Sugar ISomerase) family of proteins. The gene product is a regulatory protein that inhibits glucokinase in liver and pancreatic islet cells by binding non-covalently to form an inactive complex with the enzyme. This gene is considered a susceptibility gene candidate for a form of maturity-onset diabetes of the young (MODY). [provided by RefSeq, Jul 2008] (NCBI Entrez Gene Database, 2646)

Genes (21):
- PPP1R3B (protein phosphatase 1 regulatory subunit 3B)
- GCKR (glucokinase regulator)
- GCK (glucokinase)
- ANGPTL3 (angiopoietin like 3)
- TRIB2 (tribbles pseudokinase 2)
- MAP4K5 (mitogen-activated protein kinase kinase kinase kinase 5)
- GIPR (gastric inhibitory polypeptide receptor)
- PNPLA3 (patatin like domain 3, 1-acylglycerol-3-phosphate O-acyltransferase)
- SHROOM3 (shroom family member 3)
- TRAF2 (TNF receptor associated factor 2)
- TRIB1 (tribbles pseudokinase 1)
- APOA5 (apolipoprotein A5)
- G6PC2 (glucose-6-phosphatase catalytic subunit 2)
- GALNT2 (polypeptide N-acetylgalactosaminyltransferase 2)
- ADCY5 (adenylate cyclase 5)
- TBL2 (transducin beta like 2)
- TCF7L2 (transcription factor 7 like 2)
- MTNR1B (melatonin receptor 1B)
- VPS13C (vacuolar protein sorting 13 homolog C)
- UMOD (uromodulin)
- TNF (tumor necrosis factor)
